microRNA set: Nap1l1
Species: Mus musculus
Database: miEAA, TransmiR Transcription factors precursor

microRNAs (1):
mmu-mir-6236
